# OTC

Organism: Homo sapiens
Source: Enrichr library BioPlex 2017
Set type: proteins that physically interact with the named protein or belong to its complex
Resource: http://bioplex.hms.harvard.edu/

Genes (11):
GLS, FDXR, HARS2, TUBB1, NIPSNAP3A, NDUFAF7, NARS2, ATPAF1, POLG, RTL8C, CPS1
